Gene set: spindle cell liposarcoma
Species: Homo sapiens
Database: Harmonizome dataset DISEASES Text-mining Gene-Disease Association Evidence Scores
Set type: disease
Association: gene-disease associations from automated text-mining of biomedical literature
Measurement: association by text-mining

Genes (13):
- MDM2 (MDM2 proto-oncogene)
- TLE1 (TLE family member 1, transcriptional corepressor)
- CD34 (CD34 molecule)
- CDK4 (cyclin dependent kinase 4)
- MYOG (myogenin)
- DDIT3 (DNA damage inducible transcript 3)
- MYOD1 (myogenic differentiation 1)
- CALB2 (calbindin 2)
- MLANA (melan-A)
- WT1 (WT1 transcription factor)
- RB1 (RB transcriptional corepressor 1)
- HBA1 (hemoglobin subunit alpha 1)
- HBA2 (hemoglobin subunit alpha 2)
